antigen processing and presentation of endogenous peptide antigen via MHC class Ib
Canis lupus familiaris, Gene Ontology annotations

The process in which an antigen-presenting cell expresses a peptide antigen of endogenous origin on its cell surface in association with an MHC class Ib protein complex. The peptide is typically a fragment of a larger endogenous protein which has been degraded within the cell. Class Ib here refers to non-classical class I molecules, such as those of the HLA-E gene family.

Identifier: GO:0002476
Synonyms: endogenous peptide antigen processing and presentation via MHC class Ib
Parent terms: is a antigen processing and presentation of peptide antigen via MHC class Ib; is a antigen processing and presentation of endogenous peptide antigen
Child terms with annotated genes: antigen processing and presentation of endogenous peptide antigen via MHC class Ib via ER pathway (1)
Aspect: biological process
Evidence codes: IBA biological aspect of ancestor; IEA electronic annotation

Genes annotated directly (2):
- LOC119876868 (DLA class I histocompatibility antigen, A9/A9 alpha chain-like): involved in, IEA
- A0A8I3RZ11: involved in, IEA

Genes annotated directly: involved in, IBA; IEA (9):
- DLA88 (MHC class I DLA-88)
- A0A8I3S4T9
- AZGP1 (alpha-2-glycoprotein 1, zinc-binding)
- P18466
- DLA-12 (MHC class I DLA-12)
- A0A8I3P952
- LOC100683099 (UL16-binding protein 1)
- DLA-79 (MHC class Ib)
- A0A8I3NRG2

Further genes annotated to more specific terms (1):
TAP2
